Organism: Homo sapiens
Source: Harmonizome dataset ChEA Transcription Factor Binding Site Profiles (part 1 of 2)
Set type: transcription factor binding site profile
Association: gene-transcription factor binding site profile associations from low-throughput or high-throughput transcription factor functional studies
Measurement: association by data aggregation

Genes (3146):
PSMD13, MNDA, SPINK9, MYLK4, RNF14, KANSL1-AS1, PCBP2, IL4, VASP, PIK3R5, CES1, ARPC1B, PRDM2, LSM2, RSPH3, NT5M, PSTPIP1, PPP2R1A, NFAM1, VPS45, MSL3, MIER1, FES, TLNRD1, BNIP3L,
BZW1, NPBWR2, LSM5, LINC02870, TAF15, TSG101, TRIM13, ATG5, ALG1, RFC4, CCDC88B, SCAF11, EMILIN2, HROB, LRRC25, PPP2R5C, TMEM250, TM9SF2, PAPOLA, MIR4519, GPR84, SEZ6L2, TENT5A, GTSF1, CYB561A3,
CDK11B, CNOT10, RBL2, EIF4G3, SLC38A10, SF3B1, FBRSL1, NAGA, UHRF2, RRM2B, SCFD2, DDX3X, PPP1R14B, RUBCN, MCFD2, MLH1, RPL18A, BRD2, RAB7A, UNC45A, PROS1, RPL6, UTP23, ATG7, MIF,
S100B, SLC22A15, POC5, HEXA-AS1, CA8, NEMP2, POLR3B, ZNF512, SLC35A5, MYADM, DELE1, CD163, TMEM9B, PRR3, GGA1, ZNF557, HDDC2, CARHSP1, DCBLD1, SULT6B1, RCAN1, TIRAP, EIF5A, DIAPH2, RPA2,
POLR1D, CCDC116, IFITM1, LFNG, BBIP1, LMTK2, WIPF1, NIPBL, TCOF1, OLIG1, PSMB5, HGF, TMEM174, POLQ, CHCHD10, EIF5, KPNA4, TIGD3, PPP1R18, CLDND1, ANKRD22, COX14, VTA1, NXPE3, HOMER1,
ZNF684, MLKL, DNAI2, DHX15, RARS2, MIR3124, FAM220A, RANGAP1, SNX30, EIF6, CCR1, LCP2, DNAAF5, PIP4P1, LAMTOR2, PSEN1, DCAF7, CAGE1, VAMP3, EIPR1, ZBTB1, DDX50, SMC5, SUPT4H1, RGS3,
CCT4, SETD7, GAB3, VPS26A, HNRNPLL, FNBP4, SCIMP, ZNF846, MIR3190, GPN1, GALNT3, SSH3, ARSG, CD86, RINT1, WNT10B, ELMO1, CTSS, PAIP2, ZNF248, DIXDC1, SCLY, LARS1, ARHGAP25, PYM1,
PRP4K, USE1, DAGLA, CAND2, EXOSC1, CD55, NCSTN, MIR4736, PLEK, LRRK1, MIR5187, RAB37, FBXW9, ARMC9, LGALS4, SNRNP35, PLEKHO2, TNFSF10, ITGA7, UBXN8, PHIP, FGFR1OP2, SLC8A1, C6orf89, NDUFV3,
MED13L, GM2A, RPS19BP1, CEP164, MTHFD2, KDM1A, XKR7, MTPN, CREB1, RP2, NHSL3, SPI1, MIR1181, AMIGO2, TNNC1, MERTK, RAB11FIP1, IL1B, UTP25, TM2D3, IL18RAP, RHOJ, SYNCRIP, JSRP1, HNRNPL,
ATP1A1, PPM1G, VNN2, PGBD5, MIR23A, MAN2B2, FBXO34, FAM120C, OXR1, PDCD10, ATP6V1H, TMEM102, LMNTD2, ZNF799, STX5, HEXB, SPRED2, MORC3, BIRC2, STK11IP, ZNF695, OSER1, PLAGL1, TNFRSF1A, ATXN7L1,
LDB3, DRC3, MUS81, GPX3, CHMP1B, PRCP, SCG3, TRIM25, ARID5A, IRF5, ITGA11, TLK1, ACTR1A, YIF1B, USF1, SLF2, PCYOX1L, PCYT1A, MAP3K20, COX16, PCM1, FBXL12, C16orf54, NLRP12, SEC24C,
ATP8B2, GRB2, ANXA4, TNFRSF1B, MGA, ZNF780A, RALGDS, QRFP, DCAF17, DMXL2, LOC729966, MIR2467, MPPE1, ZNF497, CPT2, CRHR1, KCNA7, ZNF700, ZBTB45, CEP350, B4GALT6, MARVELD1, NGRN, LRP10, ACP6,
NKG7, HSPD1, RNF114, CYRIB, ZNF318, SLFN13, HNF1A-AS1, RPS3, ZNF121, ANTXR2, ELOVL3, GHRL, APOC2, RPE, H3-3B, EED, TIMM10B, PDXP, TM2D1, DRC4, NGFR, NAP1L4, TMT1A, STOML2, MIR148A,
ARHGAP30, ENDOV, ZNF598, LYL1, ELOA, BLOC1S6, CNPPD1, TMCC1, SPMIP4, OTULIN, AKR1A1, PHOSPHO1, TRAPPC3, ACYP2, C1QC, DHRS9, PRDM10-DT, RBM38, RSL1D1, TENT5B, SNHG11, LOC100133091, AUNIP, LOC100506801, ENO1-AS1,
ZNF280C, ADGRE3, LYRM1, KREMEN2, URB1-DT, SH2B2, TM6SF1, LOC100507424, TVP23B, KCNG4, ELF1, NUDT13, TNFSF14, SIGLEC10, ATP6V1E1, NAALADL1, ITGB1BP2, DNMT1, TMEM165, MYO1G, VIRMA, ZNF350, C5AR1, WDR86, TMOD3,
VENTXP1, NR1D2, BCL11A, RBP3, LRRC8B, LMBR1, HNRNPUL1, RAD51C, EIF4EBP1, KCTD21, IKZF1, USP4, NPFF, NEMF, HNRNPA0, NOL3, ALKBH8, SRA1, MIR3649, NDUFV1, EZR, CTSG, SOCS4, TCIRG1, RPS21,
XPO1, GOT1, LINC00486, CDK7, KIF20B, POM121, LMO4, BANF1, UBC, TMPPE, SLC1A5, MTFR1L, MX2, RPL41, SNX2, NFKB2, EIF2B5, GALNT7, ARID4A, HIPK1, NME2, HSPB1, TSC22D4, CCR7, STAM2,
GPN2, PTGR2, ADAM28, MRFAP1L1, CXCR2, ZNF41, MCOLN1, C1QA, ZNF184, ANKRD42, PGS1, AZI2, KNTC1, SRSF8, FUCA1, C2CD5, DNASE2, ECPAS, CHD7, RAB17, CMTM6, ADPRS, SERP1, TGOLN2, CCT8,
GGPS1, MOSPD1, ZFAND3, PPP4R3B, IRF7, FBLN2, GLS, ZNF496, MCM7, FKBP4, TMEM192, MAGOHB, AKIRIN2, CCDC7, SLC35B2, NAT1, CTF1, LMNA, CEP95, PSMA4, SPCS3, SLC27A3, ZNF213, CEP68, FAM86HP,
ABT1, TBC1D25, CPOX, RGS18, ZDHHC17, SF1, TRAF3IP3, C1QB, PKN1, SUN2, DOK3, NCAPH, BMAL2, AHCYL2, LIN7A, SLC15A3, TBKBP1, SAP30L, BMP1, LDHB, CHD8, CDKN2AIP, GMFG, PTCH1, FYB1,
SIRPB1, CUL7, SNRPD3, TSNAXIP1, FAM9C, CKS1B, ARHGAP27, NAB2, GRSF1, FAM76B, SENCR, DLEU2, HSBP1, SGO1, YARS1, SLF1, RPS15, CHCHD2, RBIS, TNFAIP8, SLA2, PIK3CD-AS1, FEN1, ZNF93, PILRA,
PLA2G2C, TRAPPC14, NCEH1, FAM227B, DTL, GALE, TAGAP, USP3, TRMT2A, DMTF1, USP20, ALOX5AP, KRT71, UBR2, MLEC, SATB2, NHSL1-AS1, AGTPBP1, GPR108, PATZ1, CD300LB, ABCD1, ING2, ANKHD1, USP15,
HOXA1, PSIP1, SNORD50B, PIGO, UFC1, M6PR, KCTD6, SMARCAL1, DENND1B, LMBR1L, FAM32A, ADSS2, ANAPC15, P2RY11, SASH3, AP2M1, LY6K, ZNF224, SWI5, PPIG, GATA2, MATK, STK40, PPP1R15A, HSPH1,
KICS2, ATOSA, DCXR, TAF7, TSPAN4, SP3, TRPT1, MKI67, NFIC, IL1R2, EHBP1L1, PSMC5, LRRC8D, LINC00518, S100Z, PTPN22, KIF18B, PRRC2C, TRIM41, PACC1, IL18BP, ACTN4, SUCO, KRABD4, SNAPC5,
DNAL4, EML2, H4C5, SELPLG, IDH3B, ANP32B, PROP1, BBS10, FBXO24, SLC16A5, RIOK2, GLUD1, ZNF580, VWA3B, SRRT, SH3BGR, ARL11, RBM14, ARHGDIB, NOD1, VSIR, RETREG2, PARVG, NF1, PRKAA1,
PAQR7, ICA1L, CHGA, PSMB4, POLR3GL, INAFM1, ZNF142, COMMD3, MTF1, S100A4, CARD8, LOC286094, SMURF2, TRIP10, RTTN, EEIG2, FBXO38, VPS29, SNX3, FUBP1, ZNF564, DCLRE1B, MIR4785, EBAG9, PRORSD1P,
C3orf38, ENTR1, CYB5R4, CD59, PMVK, NLN, PTAFR, PCOLCE-AS1, DDX21, DNTTIP1, RREB1, ADGRG5, ANPEP, MIR646HG, SIPA1L3, KCNJ2-AS1, PISD, KPNA5, TLR6, U2AF1L4, DOCK8, GRAMD1C, MT1H, POM121C, TDRD3,
PRKCD, VGLL4, CMAS, PTBP3, MIR3155B, ATAD3B, ELOVL1, COPG2, HRH2, HASPIN, TAX1BP1, PHC2, WASHC4, BIN2, CD68, HAT1, E2F1, ARPC3, DNMT3A, GTF2H1, LRIG2, FCHO2, FAF1, SDS, TXN2,
NLRP3, ZNF430, MOB1B, RUSC1, SBF2-AS1, RNASE3, IRF2, GMPPB, DNAJC9, JAML, DCP2, HNRNPUL2-BSCL2, LINC00114, F2RL3, ETFA, ITPA, PSAP, SASS6, MIR4533, ZNF674, RPS6KA1, CCDC83, REEP5, SKIC8, PHF23,
L3MBTL2, PPP1R9B, SYK, PTPRH, C16orf46, ZC3H10, OCSTAMP, ASXL2, CKS2, ADORA3, USP16, SLC50A1, SMIM14, ZNF804A, TGS1, DEPDC5, FSCN3, HMBOX1, NAA60, GUSBP1, CUL4B, BUD13, GATAD2A, FLVCR2, POLR1G,
NEK3, RANBP2, SH3BGRL3, ABCB7, TTL, ZNF768, COG6, DENND1C, WDR37, DYNC2I2, LOC100131691, EIF2S3, LAMTOR4, ETV5, TXNDC11, DERL3, PHAF1, JARID2, PPP1R7, APOC4, ZNF655, ATP6V1D, INSIG1, TYK2, DGKG,
STK38L, ESCO1, ZNF441, CDC14A, HERC1, FUT7, TST, P3H3, DNAJA2, MKKS, TNFAIP8L2-SCNM1, ZNF438, PLAU, OGFR, OR6P1, SLC1A4, ZSCAN31, CELF2, AQR, RPL9, C11orf71, MIR4797, FCN1, NDUFAF3, SETX,
PITRM1, GOLPH3, AKAP7, MIR153-1, ZKSCAN4, NUP155, ARHGAP9, BCL2L11, VNN1, TRAFD1, CXXC1, TOPBP1, MGME1, CD14, PNKP, CCT5, TMEM164, CORO1A, REPIN1, IVNS1ABP, ALOX5, PTGS1, MANBA, SYT11, ANKS6,
MCTS1, FYRD1, CNIH1, ATCAY, AQP3, TANK, ZNF384, SAMSN1, LLPH, TSPOAP1-AS1, CYP4F3, ABCG1, LOC440434, UVRAG, RPS27A, ORC4, ARHGAP12, FBN2, IGF2BP3, TLR4, PICALM, RHOBTB3, PRL, RUFY1, PMFBP1,
SLC2A5, BLOC1S5-TXNDC5, LOC286367, B2M, TIMM17A, SIRPB2, LRG1, IPO4, GCC2, GLYCTK, FAM204A, GUCY2D, TNF, TBC1D10C, CPEB4, SERPINB1, BTK, SNRNP48, ZNF195, AZIN1, VPS4A, GLRX, MBNL3, TMEM131L, SEMA5B,
SCAMP3, SCRT2, SNX22, STOML1, CENPF, ZNF35, POLR3D, ACTR3, CA13, HEPH, MIR5188, DRC7, GIMAP6, ATL1, SPTLC3, FBXW4, PI4K2A, APPL2, MCM5, POLR3C, KIAA0586, TRPV2, KHDC4, P2RY13, SAT1,
CES2, COPS3, PRDM1, RPL7, HAUS3, CTU1, SLC36A1, KCNC1, STAMBPL1, NUP160, TMBIM4, PPM1B, UBE4A, CAMKK2, RNF169, CNPY3, UFM1, CSKMT, ZNF668, RGS14, ATP2C1, CD53, RSL24D1, TUBA8, LOC285626,
TMEM184C, CDH17, TCHP, TIMP3, TXNL4B, NTSR1, CHEK2, PGK1, ASB7, SMCR8, MED8, PTPN1, EIF3K, IPCEF1, BACH1, ZNF808, ASL, DNAJB11, EIF3M, ZRANB2-DT, CDYL, CPED1, LRSAM1, SLC44A2, YWHAB,
WNT5B, RAB20, RUNX1-IT1, STX16-NPEPL1, CD99L2, PRTN3, TRAF7, LEKR1, TMEM187, CDC42, JDP2, ANKLE2, MMRN2, ZNF451, AP1B1, BAG6, SNORD59A, MAP2K3, SEZ6L, IER5, TPRN, ETS2, WNK1, MIR5702, NCKAP1L,
SPRTN, VPS36, GTF2E2, KLF7, ZNF225, CWC22, EXOSC9, PER2, SLK, OXSR1, SPTLC1, RNASE6, NUDT19, EPHX3, QTMAN, SDHC, BROX, IREB2, ZNF44, CTDNEP1, SRSF4, TLN1, FBXL17, MSANTD2, TMED5,
PAN3, CNTLN, BLCAP, BRCA2, AFG2B, FABP6, IL7R, EAPP, HK3, C19orf38, EIF2B3, LCE3A, PLEKHF1, PHLDA2, TMEM87B, ARHGEF40, STK11, MIR4802, HIVEP2, ZNF800, GIMAP5, ODF4, PDCD6, TLR9, OSM,
LTBR, SMARCA4, ZNF81, CTXN1, BPI, NT5C3A, SLTM, GSN, ZFP64, MIR4530, AMDHD2, SHOC2, GPA33, RAB1B, ULK4, ITPRID2, BAG4, SPATC1, NEAT1, MAK, HIP1, ANKLE1, SLC25A12, TRNT1, ERLIN2,
CA11, PELI3, EPN1, PIPOX, RHEX, EXD2, GGCT, NDFIP2, SPRY2, CRCP, IL27, GMEB1, USP39, IGF2R, EEA1, MTFR2, TNFSF9, SRP72, RBM25, PPRC1, PROX2, CSNK1G3, AIFM1, RESP18, RASGRP4,
PTK6, ADAM10, FBXW7, ANAPC5, CHPT1, CMKLR2, ATXN2L, RMND1, COMT, ABRAXAS2, ELP3, HAX1, MBD4, PTRH2, AOAH, SLC4A3, TTYH2, TP53BP1, CMC2, CD248, CGAS, LST1, SP100, RUVBL1, PDIA3,
LNX1, OSBPL2, DMAC1, WDR89, DGKZ, FUT8, OR11G2, PTX3, IKZF4, ZC3H7B, FUOM, LOC100289495, NOP53, MTIF3, CDHR2, RPS25, DDX55, RAPGEF6, TRAF3, CDC37L1, TSHZ1, LGALS9, ACSL1, KLF12, FGF4,
KDM4C, RNF167, DNAJC25-GNG10, GAK, PNPLA8, VAC14, TFCP2L1, TXLNA, EIF1B, AGPS, TNPO2, RETN, ANGPTL2, GOLGB1, SKIC2, PRSS36, NT5DC1, SLC17A9, ZNF736, ATP8B4, HEATR3, ELK3, LINC00312, OR52I1, GDPD5,
EOLA1, TMEM123, RCC2, CD46, SGTA, PAFAH1B2, LGALS9C, ARL6IP4, RNASEK-C17orf49, NIBAN1, ZDHHC5, AVP, RMI1, OR52W1, MEMO1, GADD45A, ITGB7, GPSM3, SLC4A8, CBFA2T3, MIR3160-2, MYH9, UMODL1, IGF2BP1, DCTN1,
LINC00620, GAS6-AS1, PSMD4, ATP6V0B, POP4, ID3, PRRX1, SNAP23, FOXN2, BNC2, LOC646719, ELOVL5, CNOT2, DYNLT2, FIBP, NUDT17, IL10, ALKBH3, PPFIA1, PPP1CC, TRMT6, CCDC62, SH3BP2, TXNIP, BOD1L1,
CLTC, MRPL1, CNOT8, MAPK10, CSAD, NBPF1, SPNS3, RNASE2CP, ARSB, TRAM1, STOM, MED30, MAML2, ABCC5, HOPX, LOC100130331, WDTC1, ZSWIM8, POLG, MRPL53, PARVB, CEACAM21, MIR1208, PLXNC1, PIGF,
SLC43A1, STAMBP, MIPEPP3, WDR81, METTL25B, KRT13, WASH3P, ANKRD28, EXOC3L2, SNORD49B, SEPTIN9, CASC3, WDR43, KCNAB2, GRHPR, MRPL58, SH3BP1, RNF19A, ASCC2, PALD1, MAP3K21, THUMPD3, JAK2, ALCAM, SMARCD2,
FPGT-TNNI3K, UBE2D3, CKAP2, ZNF395, ZNF169, CASP8AP2, HPS4, PAK2, HSD3BP4, PNPLA4, ACP3, TSPAN32, FAM110A, PYROXD1, G6PC3, OPA1, LPCAT2, MAP3K8, RAB8A, CDKL3, PRAME, ANKRD40, MGRN1, C2CD2, PRB2,
FRAT1, PTPRC, NAIF1, OAS3, ALAS1, ZNF543, C12orf75, SLC25A23, TDP1, F9, USP12, DNAJC5, LINC00589, ZNF48, PLXNB1, GPR137B, UBXN6, GNG2, CCP110, PRR15L, MMP25, SNORA21, FGD2, DUSP5, SMAD2,
MEPCE, PFDN5, PKIB, DENND4B, RELL1, RB1, SRF, HRH1, PSD4, GPATCH2L, TCP1, PCCA-AS1, YWHAZ, OAS1, GPR107, VAMP5, SON, ZGPAT, AGPAT4, SCAMP5, MLLT10, PRKAB1, CUL3, LINC01590, DDX24,
RTL5, AVEN, EMC9, RNF125, COA5, TSPAN1, PIWIL4, NPPC, SLC43A3, C1D, GLIPR1, RPS6KC1, RPL22, RAPGEF3, NGLY1, CLIP1, ARHGAP4, PYCARD, RMRP, ACBD5, MLST8, SIGLEC12, NEK6, SPAST, DCTN5,
GCAT, PTPN18, ZBTB16, ALDOA, CLP1, CLDN12, MIR3175, PPFIBP1, ZSCAN20, PPIL2, MAP3K14, SP110, STK16, RNF168, THAP2, H2AC17, BCAN, RAD1, PLEKHG3, ZNF175, TUBB, PLEKHG1, TNFSF13B, WDFY3-AS2, YTHDF3,
MIR145, NDUFB9, LRCH1, SLAMF6, FTL, KRAS, MIR1537, IGSF3, MILR1, NDUFA13, KLF10, CLASRP, PIK3R3, MED1, SPRED1, KRI1, METTL23, EMP3, BMF, LOC285484, AGGF1, LCOR, KLHL33, TIFA, RNF38,
RPS13, DEPDC7, PANK2, GPR160, NUP214, CASP2, LCP1, P2RX5, KEAP1, ARRB1, LGALS1, ATG12, UBE2G1, ITGA4, ITGA6, KIFC3, PRKAG2-AS1, PSMB3, STRADA, MARCHF7, POMP, CCNG1, SH2D3C, CREM, HLA-DMA,
HDAC2, CD320, TENT2, RRAGD, SMG7, NFYC, INTS6L, CBL, ADNP, TOR4A, FOS, PET100, FAM217B, PDIA5, GNB2, TMEM91, HNRNPH1, TCEANC2, NSFL1C, NR3C1, SFT2D3, GIMAP8, CEMIP2, RPL26, DCPS,
RBMS3, CRADD, DNAJB13, HSPA8, FARSB, CCL24, MAPK1IP1L, TTC32, NUDT3, MIR642B, CTSZ, RAB6C, NR2F2, FAM90A1, GIN1, AURKAIP1, ETF1, AQP6, CTTN, HERPUD2, DDX17, AP4E1, SIPA1, UBR7, TMED3,
PROCA1, ST6GALNAC4, CLEC10A, LOC646626, MRPL27, BIRC3, CREB3, FASTKD1, IL6R, HMGN1, AMPD2, RSBN1, NCF2, ANKRD13A, GUSBP4, DCAF12, MBTD1, EIF3A, TPCN2, GRWD1, PCNX1, PCAT4, MLX, TLR1, TFF1,
PDSS2, TMEM202, RAB3GAP2, MLXIP, MIR4310, CCDC22, GOLGA1, ARHGAP1, TDG, SEC23IP, RAB8B, TMOD4, PLCB2, YBEY, USP32, HPSE, RBPMS2, CCDC126, SGO2, HOTAIRM1, MAP7, GABARAP, NDUFB6, FAM20B, HMGCS1,
CCAR2, PTPN2, ABLIM1, APOBR, XIAP, SLAIN1, TAF13, OLA1, LOC158434, DCAF16, LZTFL1, BTBD10, TRIM52, SEC24A, ZNF24, SPRY1, RUNX1, CYTH4, LOC286059, CLMB, TSNAX-DISC1, CPEB2, IRAK1, ZMAT3, MS4A6A,
METTL25, DNAJA1, KLHL28, KLF16, BRD3OS, HDDC3, MSTO1, OS9, ITM2B, KRCC1, ZC3H13, FAM120B, H2AP, HAVCR2, CMPK1, AOPEP, ZNHIT1, STAT2, CHEK1, HSP90AA1, C5AR2, DOCK11, TRIM8, ELOVL6, TRAPPC11,
RIN3, PPARA, MCAM, TNIP1, AGPAT1, KCNJ18, RILPL2, BICDL1, UBE2S, ABL2, PRKAG2, LPAR6, RPL36A, ADRB2, PTPN12, PSMD6, HMGB1, EPB41, SELENOH, N4BP2, SNORD58B, POR, SPPL2A, LUZP1, GGT1

Set: SPI1-23547873-NB4-HUMAN
Study: PMID:23547873
